Organism: Homo sapiens
Source: Enrichr library Enrichr Users Contributed Lists 2020
Set type: gene lists contributed by users
Resource: https://maayanlab.cloud/Enrichr

Genes (17):
COL11A1, COL1A1, EFEMP1, TAGLN, ASPN, BGN, LRRC15, COL5A2, FN1, COL5A1, COL3A1, SPARC, SULF1, POSTN, COL1A2, THBS2, DKK3

Set: breast, dataset: c6dc2b966ad86adbb0e1dfc3b3f06d86
